# developmental and epileptic encephalopathy 116

Organism: Rattus norvegicus
Source: Alliance of Genome Resources disease annotations
Evidence codes: IEA electronic annotation

A developmental and epileptic encephalopathy characterized by severe developmental delay, seizures, and white matter abnormalities but normal plasma and cerebrospinal fluid biochemistry that has material basis in heterozygous mutation in the GLUL gene on chromosome 1q25.3.

Associated genes (1):
- Glul (glutamate-ammonia ligase): implicated via orthology, IEA based on GLUL (Hsa)

Identifier: DOID:0070545
Synonyms: DEE116; GLUTAMINE SYNTHETASE STABILIZATION DISORDER
Parent terms: is a autosomal dominant disease; is a developmental and epileptic encephalopathy; is a amino acid metabolic disorder
